# nucleoside triphosphate catabolic process

Organism: Dictyostelium discoideum
Source: Gene Ontology annotations
Aspect: biological process
Evidence codes: IEA electronic annotation

The chemical reactions and pathways resulting in the breakdown of a nucleoside triphosphate, a compound consisting of a nucleobase linked to a deoxyribose or ribose sugar esterified with triphosphate on the sugar.

Genes annotated directly (1):
- itpa (inosine triphosphatase): involved in, IEA

Identifier: GO:0009143
Synonyms: nucleoside triphosphate breakdown; nucleoside triphosphate catabolism; nucleoside triphosphate degradation
Parent terms: is a catabolic process; is a nucleoside triphosphate metabolic process
